# male infertility due to acephalic spermatozoa

Organism: Mus musculus
Source: Rat Genome Database disease ontology annotations
Evidence codes: IAGP association of genotype and phenotype; ISO sequence orthology

A spermatogenic failure characterized by male infertility caused by a majority of spermatozoa lacking heads.

Genes annotated directly (3):
- Ccdc159 (coiled-coil domain containing 159): IAGP from MouseDO
- Ccdc188 (coiled-coil domain containing 188): IAGP from MouseDO
- Cntrob (centrobin, centrosomal BRCA2 interacting protein): ISO PMID:19710508

Further genes annotated to more specific terms (4):
Brdt, Pmfbp1, Sun5, Tsga10

Identifier: DOID:0112311
Synonyms: acephalic spermatozoa syndrome
Parent terms: is a spermatogenic failure
Child terms with annotated genes: spermatogenic failure 21 (1); spermatogenic failure 16 (1); spermatogenic failure 31 (1); spermatogenic failure 26 (1)
